Disease: occipital horn syndrome
Species: Danio rerio
Database: Alliance of Genome Resources disease annotations
Description: A metal metabolism disorder characterized by hyperelastic and bruisable skin, hernias, bladder diverticula, hyperextensible joints, varicosities, abnormal copper transport, and multiple skeletal abnormalities that has material basis in X-linked recessive inheritance of mutations in ATP7A on Xq21.1. This disorder is allelic to Menkes disease.
Identifier: DOID:0111272
Synonyms: EDS9; EDS IX; Ehlers-Danlos syndrome, occipital horn type; Ehlers-Danlos syndrome type 9; Ehlers-Danlos syndrome type IX; OHS
Parent terms: is a X-linked recessive disease; is a Ehlers-Danlos syndrome; is a cutis laxa; is a metal metabolism disorder
Evidence codes: IEA electronic annotation

Associated genes (2):
- atp7a (ATPase copper transporting alpha): implicated via orthology, IEA based on ATP7A (Hsa), CCC2 (Sce)
- atp7b (ATPase copper transporting beta): implicated via orthology, IEA based on CCC2 (Sce)
